GO term: positive regulation of synaptic transmission, dopaminergic
Species: Caenorhabditis elegans
Database: Gene Ontology annotations
Description: Any process that activates, maintains or increases the frequency, rate or extent of dopaminergic synaptic transmission, the process of communication from a neuron to another neuron across a synapse using the neurotransmitter dopamine.
Identifier: GO:0032226
Synonyms: up regulation of synaptic transmission, dopaminergic; up-regulation of synaptic transmission, dopaminergic; upregulation of synaptic transmission, dopaminergic
Parent terms: is a regulation of synaptic transmission, dopaminergic; is a positive regulation of synaptic transmission
Regulates: positively regulates synaptic transmission, dopaminergic
Aspect: biological process
Evidence codes: IMP mutant phenotype

Genes annotated directly (1):
- hlh-17 (Helix-loop-helix protein 17): involved in, IMP PMID:21688290
